Gene set: MP_ABNORMAL_SPLEEN_IRON_LEVEL
Species: Mus musculus
Database: MSigDB 2026.2.Mm, Mammalian Phenotype Ontology
Description: anomaly in the amount of iron present in the spleen tissue
Exact source: MP:0008739

Members (32):
Add2, Ank1, Cp, Epb41, Epb42, Exoc6, Fbxl5, Grk6, Gt(ROSA)26Sor, Hamp, Hfe, Hjv, Hyal2, Il10, Ireb2, Kcne2, Kcnn4, Klf1, Ltf, Nmnat3, Prkab1, Prkag1, Slc40a1, Slc48a1, Spic,
Spta1, Tet1, Tfr2, Tfrc, Tmprss6, Trib1, Uros
